paracoccidioidomycosis
Mus musculus, Rat Genome Database disease ontology annotations

A primary systemic mycosis that results in systemic fungal infection located in mucosa, located in lymph nodes, located in bone, located in skin or located in lungs, has material basis in Paracoccidioides brasiliensis.

Identifier: DOID:12662
Synonyms: mucocutaneous-lymphangitic paracoccidioidomycosis; paracoccidioidal mycosis; paracoccidioidomycoses; South American blastomycosis
Parent terms: is a cutaneous mycosis; is a primary systemic mycosis; is a bone disease; is a cellulitis; is a lung disease; is a lymph node disease
Evidence codes: IDA direct assay; IEP expression pattern; IMP mutant phenotype; ISO sequence orthology

Genes annotated directly (13):
- H2-Eb1 (histocompatibility 2, class II antigen E beta): severity, ISO PMID:17325942
- Mmp2 (matrix metallopeptidase 2): IDA PMID:19765107
- Cd28 (CD28 antigen): IMP PMID:20713624
- Ccr5 (C-C motif chemokine receptor 5): IMP PMID:18292527
- Icam1 (intercellular adhesion molecule 1): IMP PMID:17003484
- Cfb (complement factor B): ISO PMID:7921333
- Tnf (tumor necrosis factor): susceptibility, ISO PMID:17145373
- Il33 (interleukin 33): treatment, ISO PMID:28992214
- Mmp9 (matrix metallopeptidase 9): IDA PMID:19765107
- Ido1 (indoleamine 2,3-dioxygenase 1): IEP PMID:27992577
- Il18 (interleukin 18): treatment, ISO PMID:28992214
- Il1rl1 (interleukin 1 receptor-like 1): treatment, ISO PMID:28992214
- Il1b (interleukin 1 beta): treatment, ISO PMID:28992214
